regulation of circadian rhythm (GO:0042752)
Drosophila melanogaster, FlyEnrichr library GO Biological Process GeneRIF Predicted zscore

Set type: genes predicted for the term from their co-expression with genes already linked to it

Genes (29):
Axn Blm Bub1 CkIIbeta del DMAP1 dom flfl ftz-f1 H krimp Marcal1 Mps1 NSD Nup214 oxt pasha Pcl Rap1 Scm spag SRPK Srrm1 Sse ssx
Tao tay tum Vav
